# cerebral cavernous malformation 1

Organism: Xenopus tropicalis
Source: Alliance of Genome Resources disease annotations
Evidence codes: IEA electronic annotation

A cerebral cavernous malformation that has material basis in heterozygous mutation in the KRIT1 gene on chromosome 7q21.

Associated genes (2):
- krit1 (KRIT1, ankyrin repeat containing): implicated via orthology, IEA based on KRIT1 (Hsa), krit1 (Dre)
- ptgis (prostaglandin I2 (prostacyclin) synthase): implicated via orthology, IEA based on PTGIS (Hsa)

Identifier: DOID:0080491
Synonyms: CCM1; cerebral cavernous malformations 1; KRIT1-RELATED CONDITION; KRIT1-RELATED DISORDERS
Parent terms: is a autosomal dominant disease; is a Familial Cerebral Cavernous Malformation
